Phenotype: cyclopia
Species: Mus musculus
Database: Mouse Genome Informatics, Mammalian Phenotype annotations of single-gene genotypes
Description: a congenital defect characterized by the failure of the embryonic prosencephalon to properly divide the orbits of the eye into two cavities; cyclopia is a rare form of holoprosencephaly that typically presents with a median single eye or a partially divided eye in a single orbit, absent nose, and a proboscis above the eye
Identifier: MP:0005163
Synonyms: cyclocephaly; cyclopea; Cyclops eye; one eye; single central eye; synophthalmia
Parent terms: is a abnormal eye development; is a abnormal eye distance/ position

Genes whose perturbation gives this phenotype (18):
- Crkl (Crk like proto-oncogene, adaptor protein): Crkl<snoopy>/Crkl<snoopy> PMID:23469164; Crkl<snoopy>/Crkl<snoopy> PMID:25565927
- Cripto (cripto, EGF-CFC family member): Cripto<tm1Mms>/Cripto<tm2Mms> PMID:16291788; Cripto<tm2Mms>/Cripto<tm2.1Mms> PMID:16291788
- b2b2012Clo: b2b2012Clo/b2b2012Clo
- Twsg1 (twisted gastrulation BMP signaling modulator 1): Twsg1<tm1.1Mboc>/Twsg1<tm1.1Mboc> PMID:15013800
- Disp1 (dispatched RND transporter family member 1): Disp1<tm1Ptch>/Disp1<tm1Ptch> PMID:12421714
- Zic2 (zinc finger protein of the cerebellum 2): Zic2<Ku>/Zic2<Ku> PMID:18617531; Zic2<iso>/Zic2<iso> PMID:29992973
- b2b2012.2Clo: b2b2012.2Clo/b2b2012.2Clo
- Fat1 (FAT atypical cadherin 1): Fat1<tm1Cfc>/Fat1<tm1Cfc> PMID:12724416
- Shh (sonic hedgehog signaling molecule): Shh<tm1Chg>/Shh<tm1Chg> PMID:11748151; Shh<tm1Chg>/Shh<tm1Chg> PMID:15105374; Shh<Dsh>/Shh<Dsh> PMID:8270769
- Wdr11 (WD repeat domain 11): Wdr11<Gt(Ayu21-KBW205)Imeg>/Wdr11<Gt(Ayu21-KBW205)Imeg> PMID:29263200
- b2b1709Clo: b2b1709Clo/b2b1709Clo
- Zeb1 (zinc finger E-box binding homeobox 1): Zeb1<tm1.2Mpst>/Zeb1<tm1.2Mpst> PMID:28176446
- Foxh1 (forkhead box H1): Foxh1<b2b2662Clo>/Foxh1<b2b2662Clo>
- Acvr2a (activin receptor IIA): Acvr2a<tm1Hsch>/Acvr2a<tm1Hsch> PMID:10452853
- Col2a1 (collagen, type II, alpha 1): Col2a1<tm1.1Ksec>/Col2a1<tm1.1Ksec> PMID:20730911; Col2a1<tm1.1Ksec>/Col2a1<+> PMID:20730911
- Nosip (nitric oxide synthase interacting protein): Nosip<Gt(OST138992)Lex>/Nosip<Gt(OST138992)Lex> PMID:25546391
- Pcsk6 (proprotein convertase subtilisin/kexin type 6): Pcsk6<tm1Rob>/Pcsk6<tm1Rob> PMID:10809672
- Pgap1 (post-GPI attachment to proteins 1): Pgap1<oto>/Pgap1<oto> PMID:10529425
